RNA exonuclease activity
Macaca mulatta, Gene Ontology annotations

Catalysis of the sequential cleavage of mononucleotides from a free 5' or 3' terminus of an RNA molecule.

Identifier: GO:0004532
Synonyms: exoribonuclease activity
Parent terms: is a exonuclease activity; is a RNA nuclease activity
Child terms with annotated genes: RNA exonuclease activity, producing 5'-phosphomonoesters (36)
Aspect: molecular function
Evidence codes: IEA electronic annotation

Genes annotated directly (3):
- ZC3H12A (zinc finger CCCH-type containing 12A): enables, IEA
- EXOSC10 (exosome component 10): enables, IEA
- CNOT6 (CCR4-NOT transcription complex subunit 6): enables, IEA

Further genes annotated to more specific terms (34):
- PAN3 (poly(A) specific ribonuclease subunit PAN3)
- PARN (poly(A)-specific ribonuclease)
- ERI1 (exoribonuclease 1)
- XRN1 (5'-3' exoribonuclease 1)
- CNOT1 (CCR4-NOT transcription complex subunit 1)
- TOE1 (target of EGR1, exonuclease)
- ISG20 (interferon stimulated exonuclease gene 20)
- DIS3L (DIS3 like exosome 3'-5' exoribonuclease)
- HELZ2 (helicase with zinc finger 2)
- ERI3 (ERI1 exoribonuclease family member 3)
- CNOT2 (CCR4-NOT transcription complex subunit 2)
- SUPV3L1 (Suv3 like RNA helicase)
- PAN2 (poly(A) specific ribonuclease subunit PAN2)
- POLRMT (RNA polymerase mitochondrial)
- CNOT6L (CCR4-NOT transcription complex subunit 6 like)
- DIS3L2 (DIS3 like 3'-5' exoribonuclease 2)
- XRN2 (5'-3' exoribonuclease 2)
- CNOT8 (CCR4-NOT transcription complex subunit 8)
- PDE12 (phosphodiesterase 12)
- ISG20L2 (interferon stimulated exonuclease gene 20 like 2)
- MYG1 (MYG1 exonuclease)
- PNPT1 (polyribonucleotide nucleotidyltransferase 1)
- DCP2 (decapping mRNA 2)
- PLD3 (phospholipase D family member 3)
- PLD4 (phospholipase D family member 4)
- CPSF3 (cleavage and polyadenylation specific factor 3)
- NOCT (nocturnin)
- USB1 (U6 snRNA biogenesis phosphodiesterase 1)
- DIS3 (DIS3 homolog, exosome endoribonuclease and 3'-5' exoribonuclease)
- ERI2 (ERI1 exoribonuclease family member 2)
- CNOT7 (CCR4-NOT transcription complex subunit 7)
- EXD2 (exonuclease 3'-5' domain containing 2)
- REXO2 (RNA exonuclease 2)
- PNLDC1 (PARN like ribonuclease domain containing exonuclease 1)
